Set: Pseudorabies
Species: Homo sapiens
Database: Enrichr library DisGeNET
Set type: genes associated with a disease
Resource: https://www.disgenet.org

Genes (11):
- ACKR1 (atypical chemokine receptor 1 (Duffy blood group))
- DUT (deoxyuridine triphosphatase)
- EGF (epidermal growth factor)
- IL1A (interleukin 1 alpha)
- IL1B (interleukin 1 beta)
- NECTIN1 (nectin cell adhesion molecule 1)
- NECTIN2 (nectin cell adhesion molecule 2)
- PPP1R11 (protein phosphatase 1 regulatory inhibitor subunit 11)
- PVR (PVR cell adhesion molecule)
- TNF (tumor necrosis factor)
- TNFRSF14 (TNF receptor superfamily member 14)
